Organism: Rattus norvegicus
Source: Rat Genome Database, Mammalian Phenotype annotations

Genes whose perturbation gives this phenotype (2):
- Gla (galactosidase, alpha): PMID:29563343
- Oprl1 (opioid related nociceptin receptor 1): PMID:25704616

Phenotype: decreased mechanical nociceptive threshold
a lower than average point at which mechanical pain sensation is first detectable
Identifier: MP:0020954
Synonyms: hyperresponsive mechanical nociception; mechanical hyperalgesia; reduced mechanical nociceptive threshold
Parent terms: is a abnormal mechanical nociception; is a hyperalgesia
